Set: production of small RNA involved in gene silencing by RNA (GO:0070918)
Species: Caenorhabditis elegans
Database: WormEnrichr library GO Biological Process AutoRIF Predicted zscore
Set type: genes predicted for the term from their co-expression with genes already linked to it

Genes (200):
apc-1, apc-17, aspm-1, atl-1, B0001.2, B0250.7, bath-11, bath-12, bath-13, bath-14, bath-18, bath-21, bath-3, bath-34, bath-45, bath-7, bltp-2, bmk-1, btb-20, btf-1, C05D11.1, C09D4.4, C16A11.4, C16A11.5, C16C8.16,
C16C8.21, C17G10.1, C18H2.2, C27F2.7, C28A5.1, C28H8.3, C30G12.6, C40A11.8, C46A5.6, C46C2.3, catp-6, cep-1, citk-2, cku-70, clk-2, coh-3, coh-4, cua-1, cyk-3, dars-2, dcaf-1, ddb-1, ddx-19, dgk-4, dna-2,
dom-3, drh-3, drp-1, duo-1, duo-2, duo-3, ego-1, elpc-1, F07F6.7, F09E5.10, F25G6.9, F45F2.10, F46F11.1, F52C6.3, F54B3.1, F54D10.4, F55A11.4, F55A3.6, F55A3.7, fbxa-117, fbxa-118, fbxa-121, fbxa-193, fbxa-197, fbxa-198,
fbxa-203, fbxa-207, fbxa-212, fbxa-95, fbxc-43, fzo-1, glh-3, gop-1, got-2.1, gro-1, herd-1, heri-1, him-1, him-17, hira-1, hrde-4, hrpk-2, htp-3, iars-1, iars-2, ints-1, ints-2, K05C4.4, K06B9.4, K10C3.5,
K11H3.4, lars-1, let-363, let-716, lrg-1, M116.5, M162.9, mes-3, met-2, mip-2, mlst-8, morc-1, mre-11, msh-2, msh-5, msh-6, mtk-1, mtr-4, mus-101, mut-14, mut-7, nefr-1, nfi-1, nmy-2, npp-10,
npp-14, npp-15, npp-21, npp-6, nrde-2, nyn-1, ocrl-1, parg-1, parn-1, pgl-2, pid-4, pid-5, pik-1, pold-1, pole-1, polq-1, ppw-2, prg-2, puf-12, R05D3.12, R10H10.7, R119.1, R11D1.1, rad-50, rde-1,
rmh-1, rod-1, rpb-2, rpc-1, rpoa-2, rrf-3, rtel-1, sart-3, set-5, smc-4, smc-5, smc-6, smg-3, smgl-1, smgl-2, snpc-4, spd-5, T14B4.1, T16G12.6, T26A5.2, T28A8.6, tbcd-1, tim-1, toe-1, tpp-2,
tra-2, trpp-11, trr-1, ubr-1, ubr-4, vars-1, vps-8, W06A11.4, wago-1, wrn-1, Y102A5C.35, Y110A7A.9, Y37H2A.18, Y48G1BM.8, Y53C10A.1, Y54E10A.11, Y57A10A.2, Y57A10A.4, Y57A10A.7, Y71H2B.11, Y71H2B.5, ythc-2, zim-3, znfx-1, zyg-9
